# fused dorsal root ganglion

Organism: Mus musculus
Source: Mouse Genome Informatics, Mammalian Phenotype annotations of single-gene genotypes

loss of DRG spacing pattern and the appearance of two or more ganglia as one

Genes whose perturbation gives this phenotype (16):
- Uncx (UNC homeobox): Uncx<tm1Akis>/Uncx<tm1Akis> PMID:10804169; Uncx<tm1Pgr>/Uncx<tm1Pgr> PMID:10804168
- Ltap1 (lipid transport auxiliary protein 1): 4933434E20Rik<tm1a(EUCOMM)Wtsi>/4933434E20Rik<tm1a(EUCOMM)Wtsi>
- Crim1 (cysteine rich transmembrane BMP regulator 1): Crim1<em1(IMPC)Wtsi>/Crim1<em1(IMPC)Wtsi>
- Nrarp (Notch-regulated ankyrin repeat protein): Nrarp<tm1Grid>/Nrarp<tm1Grid> PMID:21998026
- Mesp2 (mesoderm posterior 2): Mesp2<tm1Ysa>/Mesp2<tm1Ysa> PMID:9242490
- Gas2l2 (growth arrest-specific 2 like 2): Gas2l2<tm1a(KOMP)Wtsi>/Gas2l2<tm1a(KOMP)Wtsi>
- Dll1 (delta like canonical Notch ligand 1): Dll1<tm1Gos>/Dll1<tm1Gos> PMID:9109488
- Psen1 (presenilin 1): Psen1<tm1Pcw>/Psen1<tm1Pcw> PMID:9153393
- Dll3 (delta like canonical Notch ligand 3): Dll3<pu>/Dll3<pu>; Dll3<tm1Rbe>/Dll3<tm1Rbe> PMID:11923214
- H13 (histocompatibility 13): H13<tm1b(KOMP)Wtsi>/H13<tm1b(KOMP)Wtsi>
- Tbx18 (T-box18): Tbx18<tm1Akis>/Tbx18<tm1Akis> PMID:15155583; Tbx18<tm1.1Akis>/Tbx18<tm1.1Akis> PMID:15155583
- Chtop (chromatin target of PRMT1): Chtop<tm1a(EUCOMM)Wtsi>/Chtop<tm1a(EUCOMM)Wtsi>
- Cited2 (Cbp/p300-interacting transactivator, with Glu/Asp-rich carboxy-terminal domain, 2): Cited2<tm1Jpmb>/Cited2<tm1Jpmb> PMID:11823447; Cited2<tm1Bha>/Cited2<tm1Bha> PMID:11694877
- Sh3pxd2a (SH3 and PX domains 2A): Sh3pxd2a<tm1b(EUCOMM)Wtsi>/Sh3pxd2a<tm1b(EUCOMM)Wtsi>
- Lrp6 (low density lipoprotein receptor-related protein 6): Lrp6<rs>/Lrp6<rs> PMID:15469977
- Lfng (LFNG O-fucosylpeptide 3-beta-N-acetylglucosaminyltransferase): Lfng<tm1Grid>/Lfng<tm1Grid> PMID:9690472

Identifier: MP:0000963
Synonyms: dorsal root ganglia fusion; fused dorsal root ganglia; fused DRG; fused spinal ganglia; fusion of dorsal root ganglia
Parent terms: is a abnormal dorsal root ganglion morphology
